# Charcot-Marie-Tooth disease type 2E

Organism: Homo sapiens
Source: Rat Genome Database disease ontology annotations
Evidence codes: EXP inferred from experiment; IAGP association of genotype and phenotype; ISS sequence or structural similarity

A Charcot-Marie-Tooth disease type 2 that has material basis in heterozygous mutation in the light polypeptide neurofilament protein gene (NEFL) on chromosome 8p21.

Genes annotated directly (1):
- NEFL (neurofilament light chain): EXP from CTD; IAGP from ClinVar; IAGP from OMIM; 17 more

Identifier: DOID:0110165
Synonyms: autosomal dominant Charcot-Marie-Tooth disease type 2E; Charcot-Marie-Tooth disease, axonal, Type 2E; Charcot-Marie-Tooth neuropathy type 2E; CMT 2E; CMT2E
Parent terms: is a Charcot-Marie-Tooth disease type 2; is a autosomal dominant disease
